Organism: Homo sapiens
Source: Harmonizome dataset PhosphoSitePlus Substrates of Kinases
Set type: kinase
Association: substrate-kinase associations from low-throughput or high-throughput phosphoproteomics data
Measurement: association by data aggregation

Genes (2):
- BLM (BLM RecQ like helicase)
- CDC25A (cell division cycle 25A)

Gene list: NEK11
NIMA-related kinase 11. This gene encodes a member of the never in mitosis gene A family of kinases. The encoded protein localizes to the nucleoli, and may function with NEK2A in the S-phase checkpoint. The encoded protein appears to play roles in DNA replication and response to genotoxic stress. Alternatively spliced transcript variants have been described.[provided by RefSeq, Mar 2009] (NCBI Entrez Gene Database, 79858)
Link: http://www.ncbi.nlm.nih.gov/gene/79858
